Pseudohermaphroditism
Homo sapiens, Harmonizome dataset DISEASES Curated Gene-Disease Association Evidence Scores 2025

Set type: disease
Association: gene-disease associations by integrating evidence from manual literature curation
Measurement: association by literature curation

Genes (8):
LHCGR SRD5A2 AMH HSD17B3 CYP19A1 NR3C1 AMHR2 AR
